Ankle clonus
Homo sapiens, Enrichr library DisGeNET

Set type: genes associated with a disease
Resource: https://www.disgenet.org

Genes (17):
- ADGRG1 (adhesion G protein-coupled receptor G1)
- ANO10 (anoctamin 10)
- CYP7B1 (cytochrome P450 family 7 subfamily B member 1)
- FA2H (fatty acid 2-hydroxylase)
- GBA2 (glucosylceramidase beta 2)
- KIF1A (kinesin family member 1A)
- KIF5A (kinesin family member 5A)
- RAB18 (RAB18, member RAS oncogene family)
- REEP1 (receptor accessory protein 1)
- RTN2 (reticulon 2)
- SAMD9L (sterile alpha motif domain containing 9 like)
- SLC39A14 (solute carrier family 39 member 14)
- SLC52A3 (solute carrier family 52 member 3)
- SPART (spartin)
- SPG11 (SPG11 vesicle trafficking associated, spatacsin)
- UCHL1 (ubiquitin C-terminal hydrolase L1)
- ZFYVE27 (zinc finger FYVE-type containing 27)
